positive regulation of protein K63-linked ubiquitination
Homo sapiens, Harmonizome dataset GO Biological Process Annotations 2025

Any process that activates or increases the frequency, rate or extent of protein K63-linked ubiquitination. (Gene Ontology, GO_1902523)

Link: http://amigo.geneontology.org/amigo/term/GO:1902523
Set type: biological process
Association: gene-biological process associations from curated gene annotations
Measurement: association by literature curation

Genes (8):
- UBE2V2 (ubiquitin conjugating enzyme E2 V2)
- DDX3X (DEAD-box helicase 3 X-linked)
- NOD2 (nucleotide binding oligomerization domain containing 2)
- UBE2N (ubiquitin conjugating enzyme E2 N)
- UBE2V1 (ubiquitin conjugating enzyme E2 V1)
- RIPK2 (receptor interacting serine/threonine kinase 2)
- PTPN22 (protein tyrosine phosphatase non-receptor type 22)
- BIRC2 (baculoviral IAP repeat containing 2)
